Gene list: PTGFRN
Species: Homo sapiens
Database: Harmonizome dataset Pathway Commons Protein-Protein Interactions
Description: prostaglandin F2 receptor inhibitor.  (NCBI Entrez Gene Database, 5738)
Link: http://www.ncbi.nlm.nih.gov/gene/5738
Set type: interacting protein
Association: protein-protein associations from low-throughput or high-throughput protein-protein interaction data
Measurement: association by data aggregation

Genes (136):
- IFIT5 (interferon induced protein with tetratricopeptide repeats 5)
- HLA-B (major histocompatibility complex, class I, B)
- SAMHD1 (SAM and HD domain containing deoxynucleoside triphosphate triphosphohydrolase 1)
- FLNC (filamin C)
- SNX2 (sorting nexin 2)
- VPS4B (vacuolar protein sorting 4 homolog B)
- MYH14 (myosin heavy chain 14)
- TSPAN14 (tetraspanin 14)
- MSN (moesin)
- PLEC (plectin)
- KIF5B (kinesin family member 5B)
- FEN1 (flap structure-specific endonuclease 1)
- RHOG (ras homolog family member G)
- ACTG1 (actin gamma 1)
- MAGED2 (MAGE family member D2)
- FLNA (filamin A)
- CSE1L (chromosome segregation 1 like)
- CD19 (CD19 molecule)
- TRAPPC3 (trafficking protein particle complex subunit 3)
- ARHGEF7 (Rho guanine nucleotide exchange factor 7)
- AP2B1 (adaptor related protein complex 2 subunit beta 1)
- PLXNB2 (plexin B2)
- STX3 (syntaxin 3)
- KPNB1 (karyopherin subunit beta 1)
- CD44 (CD44 molecule (IN blood group))
- VSNL1 (visinin like 1)
- RAB1A (RAB1A, member RAS oncogene family)
- SRP72 (signal recognition particle 72)
- EZR (ezrin)
- CD151 (CD151 molecule (Raph blood group))
- WASHC3 (WASH complex subunit 3)
- CLTC (clathrin heavy chain)
- SARNP (SAP domain containing ribonucleoprotein)
- ARF1 (ARF GTPase 1)
- RAC2 (Rac family small GTPase 2)
- COPZ1 (coat protein complex I subunit zeta 1)
- MYO1D (myosin ID)
- LDHA (lactate dehydrogenase A)
- CHMP4B (charged multivesicular body protein 4B)
- COPB1 (coat protein complex I subunit beta 1)
- RPL6 (ribosomal protein L6)
- RACK1 (receptor for activated C kinase 1)
- ANXA11 (annexin A11)
- RAB11A (RAB11A, member RAS oncogene family)
- TPD52 (tumor protein D52)
- IQGAP2 (IQ motif containing GTPase activating protein 2)
- GET4 (guided entry of tail-anchored proteins factor 4)
- SRP14 (signal recognition particle 14)
- AP3D1 (adaptor related protein complex 3 subunit delta 1)
- ANXA6 (annexin A6)
- ITGB4 (integrin subunit beta 4)
- CD9 (CD9 molecule)
- TRIM28 (tripartite motif containing 28)
- GALK1 (galactokinase 1)
- IPO7 (importin 7)
- DYNC1LI1 (dynein cytoplasmic 1 light intermediate chain 1)
- SEPTIN11 (septin 11)
- ADAM10 (ADAM metallopeptidase domain 10)
- CDK1 (cyclin dependent kinase 1)
- MYL6 (myosin light chain 6)
- SPTBN1 (spectrin beta, non-erythrocytic 1)
- IGSF8 (immunoglobulin superfamily member 8)
- FLNB (filamin B)
- RAB7A (RAB7A, member RAS oncogene family)
- LRRC57 (leucine rich repeat containing 57)
- CSK (C-terminal Src kinase)
- SRP54 (signal recognition particle 54)
- CAND1 (cullin associated and neddylation dissociated 1)
- CD63 (CD63 molecule)
- MYH9 (myosin heavy chain 9)
- CD82 (CD82 molecule)
- PDIA6 (protein disulfide isomerase family A member 6)
- RAB8A (RAB8A, member RAS oncogene family)
- RAB5B (RAB5B, member RAS oncogene family)
- ITGA3 (integrin subunit alpha 3)
- RANGAP1 (Ran GTPase activating protein 1)
- ACTN4 (actinin alpha 4)
- WASHC2C (WASH complex subunit 2C)
- FBXO6 (F-box protein 6)
- MME (membrane metalloendopeptidase)
- CFL1 (cofilin 1)
- ARF5 (ARF GTPase 5)
- CDC42BPB (CDC42 binding protein kinase beta)
- MAP4 (microtubule associated protein 4)
- CNN2 (calponin 2)
- RABL6 (RAB, member RAS oncogene family like 6)
- CDC42 (cell division cycle 42)
- MX1 (MX dynamin like GTPase 1)
- SEPTIN2 (septin 2)
- RHOC (ras homolog family member C)
- MCAM (melanoma cell adhesion molecule)
- RALB (RAS like proto-oncogene B)
- NACA (nascent polypeptide associated complex subunit alpha)
- ACTB (actin beta)
- HLA-A (major histocompatibility complex, class I, A)
- ABO (ABO, alpha 1-3-N-acetylgalactosaminyltransferase and alpha 1-3-galactosyltransferase)
- SLC44A1 (solute carrier family 44 member 1)
- ITGA6 (integrin subunit alpha 6)
- SEPTIN9 (septin 9)
- TFRC (transferrin receptor)
- EPB41L2 (erythrocyte membrane protein band 4.1 like 2)
- NAA15 (N-alpha-acetyltransferase 15, NatA auxiliary subunit)
- SRP68 (signal recognition particle 68)
- SSRP1 (structure specific recognition protein 1)
- WASHC4 (WASH complex subunit 4)
- PRRC1 (proline rich coiled-coil 1)
- ITGA2 (integrin subunit alpha 2)
- CAPZA1 (capping actin protein of muscle Z-line subunit alpha 1)
- TSPAN9 (tetraspanin 9)
- RPRD1B (regulation of nuclear pre-mRNA domain containing 1B)
- SEPTIN7 (septin 7)
- RDX (radixin)
- IGLL1 (immunoglobulin lambda like polypeptide 1)
- CD81 (CD81 molecule)
- HLA-DRB1 (major histocompatibility complex, class II, DR beta 1)
- EML4 (EMAP like 4)
- SLC3A2 (solute carrier family 3 member 2)
- RAB21 (RAB21, member RAS oncogene family)
- MYL6B (myosin light chain 6B)
- SPTAN1 (spectrin alpha, non-erythrocytic 1)
- G3BP1 (G3BP stress granule assembly factor 1)
- RAB5C (RAB5C, member RAS oncogene family)
- AP3S1 (adaptor related protein complex 3 subunit sigma 1)
- CPNE1 (copine 1)
- CLDN3 (claudin 3)
- MYL12A (myosin light chain 12A)
- ITGB1 (integrin subunit beta 1)
- CD46 (CD46 molecule)
- MARCKSL1 (MARCKS like 1)
- SLK (STE20 like kinase)
- ACTN1 (actinin alpha 1)
- IQGAP1 (IQ motif containing GTPase activating protein 1)
- LRRFIP1 (LRR binding FLII interacting protein 1)
- DAAM1 (dishevelled associated activator of morphogenesis 1)
- DNM2 (dynamin 2)
- RAC1 (Rac family small GTPase 1)
